Organism: Drosophila melanogaster
Source: Alliance of Genome Resources disease annotations
Evidence codes: IEA electronic annotation

Associated genes (6):
- Cht7 (Chitinase 7): marker via orthology, IEA based on CHIT1 (Hsa)
- Cht10 (Chitinase 10): marker via orthology, IEA based on CHIT1 (Hsa)
- Cht11 (Chitinase 11): marker via orthology, IEA based on CHIT1 (Hsa)
- CG18659 (uncharacterized protein): implicated via orthology, IEA based on DENND1B (Hsa)
- shg (shotgun): implicated via orthology, IEA based on PCDH1 (Hsa)
- Cht8 (Chitinase 8): marker via orthology, IEA based on CHIT1 (Hsa)

Further genes annotated to more specific terms (6):
- Hsc70-1 (Heat shock protein 70 cognate 1)
- TkR99D (Tachykinin-like receptor at 99D)
- alpha-Cat (alpha Catenin)
- CG32354 (uncharacterized protein)
- CG7497 (uncharacterized protein)
- Nos (Nitric oxide synthase)

Disease: intrinsic asthma
A chronic asthma that is triggered by factors not attributable to allergies.
Identifier: DOID:9360
Synonyms: non-atopic asthma
Parent terms: is a chronic asthma
Child terms with annotated genes: environmentally induced asthma (1); exercise-induced bronchoconstriction (1); aspirin-induced respiratory disease (4)
